Organism: Homo sapiens
Source: Orphanet rare diseases and associated genes

Associated genes (1):
- LMBR1 (limb development membrane protein 1): disease-causing germline mutation(s), PMID:11090342

Disease: Isolated acheiropodia
An extremely rare developmental disorder characterized by bilateral, congenital and complete amputation of the distal extremities (amputation of distal epiphysis of the humerus, distal portion of the tibial diaphysis, aplasia of the radius, ulna, fibula) and aplasia of hands and feet (aplasia of carpal, metacarpal, tarsal, metatarsal and phalangeal bones). Rarely, an ectopic bone can be found at the distal end of the humerus. No other systemic manifestations have been reported and the disorder follows an autosomal recessive pattern of inheritance.
Identifier: ORPHA:931
Parent terms: is a Non-syndromic terminal transverse limb defect
